Organism: Homo sapiens
Source: GenCC gene-disease validity submissions

Genes (1):
- SLC26A3 (solute carrier family 26 member 3): definitive (autosomal recessive, Ambry Genetics); strong (autosomal recessive, Labcorp Genetics (formerly Invitae)) PMID:9718329 PMID:17001077; supportive (autosomal recessive, Orphanet) PMID:11524734 PMID:21394828; strong (autosomal recessive, PanelApp Australia) PMID:11524734 PMID:19861545

Disease: congenital secretory chloride diarrhea 1
Identifier: MONDO:0008964
